Relations of Homo sapiens PTK7 in MSigDB transcription factor motif sets, through Pathway Commons

PTK7 has its expression controlled by CEBPG; ETS2; FOXM1; GATA1; GATA2; GTF3A; LEF1; MAX; MAZ; MYC; MYOD1; NF1; NHLH1; NKX2-1; NR1H3; PAX2; PAX4; REPIN1; RXRB; SP1; SPI1; STAT4; STAT5A; STAT6; TCF3.
PTK7 has its expression controlled by TFAP2C; TFAP4; VDR; ZBTB18; ZEB1; ZIC1; ZIC2; ZIC3.